microRNA set: TNFAIP3
Species: Homo sapiens
Database: miEAA, NPInter mature

microRNAs (45):
hsa-miR-101-3p, hsa-miR-1197, hsa-miR-1228-3p, hsa-miR-124-3p, hsa-miR-1245a, hsa-miR-1248, hsa-miR-128-3p, hsa-miR-186-3p, hsa-miR-188-3p, hsa-miR-1909-3p, hsa-miR-1914-3p, hsa-miR-297, hsa-miR-29a-3p, hsa-miR-29b-2-5p, hsa-miR-29c-3p, hsa-miR-3138, hsa-miR-3144-3p, hsa-miR-3150a-3p, hsa-miR-3173-3p, hsa-miR-3192-5p, hsa-miR-32-3p, hsa-miR-329-3p, hsa-miR-345-5p, hsa-miR-362-3p, hsa-miR-374a-3p,
hsa-miR-4255, hsa-miR-432-3p, hsa-miR-4458, hsa-miR-4500, hsa-miR-454-3p, hsa-miR-466, hsa-miR-485-3p, hsa-miR-495-3p, hsa-miR-498-5p, hsa-miR-548c-3p, hsa-miR-548t-5p, hsa-miR-583, hsa-miR-589-3p, hsa-miR-603, hsa-miR-605-5p, hsa-miR-642a-5p, hsa-miR-650, hsa-miR-656-3p, hsa-miR-873-5p, hsa-miR-98-5p
